# PMC3470785-NIHMS377161-supplement-3.pdf-562-STK35 STK35

Organism: Homo sapiens
Source: Enrichr library Rummagene kinases
Set type: gene sets mined from supplementary tables of open-access papers
Resource: https://rummagene.com/

Genes (46):
ABI1, AFF1, ARHGAP24, B4GALT3, BEND7, CBY2, CDC23, CES5A, CSF1, EEF1D, EGFL6, GAB2, GAB4, GBX2, H3C13, H3C14, H3C15, KCNMB4, KLC1, LCE3A, LCE3B, LCE3C, LCE3D, LCE3E, LRRC3,
METTL1, NKX2-2, PAGR1, PARD3, PDE7B, PEG10, PEX2, PODN, PRKAG3, PRKDC, PRPF39, RASIP1, REG1A, REG1B, RPL7, SASS6, SCNN1B, SEMA4C, SLC12A7, UBALD2, VSX1

Study: PMC3470785
